epinephrine uptake
Gallus gallus, Gene Ontology annotations

The directed movement of epinephrine into a cell, typically presynaptic neurons or glial cells. Epinephrine is a hormone produced by the medulla of the adrenal glands that increases heart activity, improves the power and prolongs the action of muscles, and increases the rate and depth of breathing. It is synthesized by the methylation of norepinephrine.

Identifier: GO:0051625
Synonyms: adrenaline reuptake; adrenaline uptake; epinephrine import; epinephrine reuptake
Parent terms: is a transport
Aspect: biological process
Evidence codes: IEA electronic annotation

Genes annotated directly (2):
- SLC22A3 (solute carrier family 22 member 3): involved in, IEA
- SLC29A4 (solute carrier family 29 member 4): involved in, IEA
